# abnormal patella morphology

Organism: Mus musculus
Source: Mouse Genome Informatics, Mammalian Phenotype annotations of single-gene genotypes

any structural anomaly of the large sesamoid bone that covers the anterior surface of the knee

Genes whose perturbation gives this phenotype (14):
- Gy (gyro deletion region): Gy/Y PMID:15029877
- Ccn3 (cellular communication network factor 3): Ccn3<tm1Cabo>/Ccn3<+> PMID:18289368; Ccn3<tm1Cabo>/Ccn3<tm1Cabo> PMID:18289368
- Hoxd10 (homeobox D10): Hoxd10<tm1Mrc>/Hoxd10<tm1Mrc> PMID:9409668
- Foxc1 (forkhead box C1): Foxc1<ch>/Foxc1<ch>
- Plod2 (procollagen lysine, 2-oxoglutarate 5-dioxygenase 2): Plod2<tm1.1Krako>/Plod2<tm1.1Krako> PMID:39088537
- Phex (phosphate regulating endopeptidase homolog, X-linked): Phex<Hyp-2J>/Y PMID:15029877; Phex<Hyp-Duk>/Y PMID:15029877; Phex<Hyp>/Y PMID:15029877
- Rhobtb3 (Rho-related BTB domain containing 3): Rhobtb3<tm1a(KOMP)Wtsi>/Rhobtb3<tm1a(KOMP)Wtsi> PMID:24652767
- Tbx4 (T-box 4): Tbx4<tm1.1Kng>/Tbx4<tm1.1Kng> PMID:18579682; Tbx4<tm1.1Kng>/Tbx4<+> PMID:18579682
- Gdf5 (growth differentiation factor 5): Gdf5<bp-3J>/Gdf5<bp-3J> PMID:9012517
- Col9a1 (collagen, type IX, alpha 1): Col9a1<tm1Jae>/Col9a1<tm1Jae> PMID:8197187
- Flnb (filamin, beta): Flnb<tm1Vshn>/Flnb<tm1Vshn> PMID:17510210
- Dh (dominant hemimelia): Dh/Dh<+>
- Pbx4 (pre B cell leukemia homeobox 4): Pbx4<em2Hncs>/Pbx4<em2Hncs> PMID:38230761
- Zbtb16 (zinc finger and BTB domain containing 16): Zbtb16<tm1Ppp>/Zbtb16<tm1Ppp> PMID:10835630

Further genes annotated to more specific terms (5):
- Fstl1 (follistatin-like 1)
- Lmx1b (LIM homeobox transcription factor 1 beta)
- Pcsk5 (proprotein convertase subtilisin/kexin type 5)
- Pitx1 (paired-like homeodomain transcription factor 1)
- Zeb1 (zinc finger E-box binding homeobox 1)

Identifier: MP:0005353
Parent terms: is a abnormal limb bone morphology; is a abnormal knee morphology
Child terms with annotated genes: absent patella (6); patellar dislocation (2)
